PFOCR Pathways 2023
Organism: Homo sapiens
Source: Enrichr
Each entry lists genes read from a pathway figure of a published paper.

## PMC2446520 F1
Genes: GALT, GAL, GLE1, GALE, ENG

## PMC6126184 F6
Genes: CDK4, CDK2, ATM, CDC25A, ATR

## PMC7139475 F5
Genes: ACHE, CAT, MAOB, STAT3, BDNF, NPY, JAK2

## PMC3977151 F1
Genes: CCS, COX17, ATP7B, ATP7A, ATOX1

## PMC2474948 F1
Genes: TGFB1, ATF2, SMAD2, SMAD4, SMAD7

## PMC2475560 F3
Genes: SMAD3, SMAD2, TF, SMAD4, TRF, GRB2

## PMC8002431 F4
Genes: PRR5, ELF3, PRR7, ELF4, EFL1, PRR3, ASL, PRR9

## PMC6442448 F13
Genes: TRAF2, ATF6, MTOR, EIF2A, ATF4, ATG12

## PMC2481274 F2
Genes: IRF1, STAT1, STAT2, IRF2, TYK2, IFIT2, PML

## PMC2483283 F2
Genes: AR, AGL, IVD, ACP5, ACP4, ACP1, BCAT1

## PMC2484121 F2
Genes: PI3, DMP1, PTEN, MMP9, CD44

## PMC2490815 F3
Genes: MYD88, CD40, IL27, TRAF6, LBP, TLR9, CD14, TLR4

## PMC2490815 F4
Genes: IL27, STAT3, STAT4, IFNG, IL12RB2, TYK2, JAK2

## PMC2491599 F2
Genes: MMP7, JUN, APC, WIF1, MYC, CER1

## PMC2491599 F3
Genes: FZD3, APC, CAT, WIF1, ROCK2, NLK

## PMC2491722 F4
Genes: LYN, RET, SRC, GDNF, FYN, GFRA1

## PMC2491722 F6
Genes: RET, CREB1, ATF1, GDNF, CDK2, GRB2, GFRA1, ATF1-PS

## PMC2492871 F4
Genes: RRM2B, BNIP3, S100A4, TNFAIP2, SPINK1

## PMC2492871 F6
Genes: AR, ADAM19, SERPINE2, FLNA, SPINK1

## PMC2494844 F2
Genes: SOCS3, GHR, SOCS2, STAT1, STAT3, IL6R

## PMC2496917 F1
Genes: RPS6KB1, PI3, PTEN, PDK1, MTOR

## PMC2500163 F4
Genes: LRP2, FASN, FAS, RPS3A, VLDLR, RPL7, APOB

## PMC2504760 F1
Genes: AR, TNF, VCAM1, CD36, ICAM1

## PMC2515306 F1
Genes: GSK3B, APC, TEF, LRP6, LRP5

## PMC2516940 F2
Genes: MYD88, TBK1, MAL, IRF3, TLR4

## PMC2517296 F1
Genes: MYD88, TRAF5, TRAF6, TRADD, PTEN, TRAF2

## PMC2517590 F2
Genes: CRKL, SRC, RAC1, CSK, CDC42

## PMC2517664 F2
Genes: IFNGR1, IFNGR2, IFNG, IL12RB2, IL12RB1

## PMC2518073 F8
Genes: IRS1, RHEB, TSC2, TSC1, PDK1, RAF1

## PMC2518078 F1
Genes: RHEB, BAD, PTEN, TSC2, TSC1, GRB2, PDK1, EIF4E

## PMC2519122 F1
Genes: IRS1, RHEB, NF1, PTEN, TSC2, TSC1, GRB2, PDK1

## PMC2522268 F1
Genes: STAT1, STAT2, IFNGR2, IRF9, TYK2, IFNAR2, JAK2

## PMC2525561 F4
Genes: ELOVL1, ELOVL2, ELOVL5, ELOVL3, ELOVL4

## PMC2527273 F2
Genes: CASP8, CASP9, BAX, CASP3, BID

## PMC7815874 F1
Genes: KL, PFKL, PGK1, GAPDH-PS15, MET, GAPDH

## PMC2528845 F4
Genes: FGF9, SRY, SOX9, WNT4, FGFR2

## PMC2529154 F4
Genes: C5, C6, C7, TCN1, C2, C3

## PMC2533145 F10
Genes: ADH4, TPI1, ENO1B, ENO1, ENO2, ADH6

## PMC2533280 F1
Genes: FOXA2, HOXB1, MESP1, CHRD, CER1

## PMC4905711 F1
Genes: MAF, KEAP1, CUL3, RBX1-PS, GCLM, RBX1

